Organism: Homo sapiens
Source: Enrichr library PFOCR Pathways 2023
Set type: genes read from a pathway figure of a published paper
Resource: https://pfocr.wikipathways.org/

Genes (12):
FPR1, ICAM1, C5, TCN1, TLR2, CXCR2, SCIN, CXCL2, ADAM10, CXCL3, C3, FPR2

Gene set: PMC4734073 F4
Study: PMC4734073
